# B-type glycerophospholipase activity

Organism: Mus musculus
Source: Gene Ontology annotations
Aspect: molecular function
Evidence codes: ISO sequence orthology

A glycerophospholipase activity that cleaves both fatty acisd attached to the sn-1 and the sn-2 position of the glycerol group of a glycerophospholipid. Substrates include phosphatidylcholine and phosphatidylethanolamine.

Genes annotated directly (1):
- Pnpla6 (patatin-like phospholipase domain containing 6): enables, ISO

Identifier: GO:0102545
Synonyms: B-type phospholipase activity; phosphatidyl phospholipase B activity; phospholipase B activity
Parent terms: is a glycerophospholipase activity; is a carboxylic ester hydrolase activity
